short-rib thoracic dysplasia 13 with or without polydactyly
Homo sapiens, Rat Genome Database disease ontology annotations

An asphyxiating thoracic dystrophy that has material basis in homozygous mutation in the CEP120 gene on chromosome 5q23.

Identifier: DOID:0110093
Synonyms: SRTD13
Parent terms: is a asphyxiating thoracic dystrophy; is a autosomal recessive disease
Evidence codes: IAGP association of genotype and phenotype

Genes annotated directly (1):
- CEP120 (centrosomal protein 120): IAGP from ClinVar; IAGP from OMIM; IAGP from ClinVar PMID:16199547; 7 more
